# regulation protein catabolic process at presynapse

Organism: Rattus norvegicus
Source: Gene Ontology annotations
Aspect: biological process
Evidence codes: IEA electronic annotation; ISO sequence orthology

Any process that modulates the frequency, rate or extent of the chemical reactions and pathways resulting in the breakdown of a protein at the presynapse.

Genes annotated directly (4):
- Usp5 (ubiquitin specific peptidase 5): involved in, ISO
- Prkn (parkin RBR E3 ubiquitin protein ligase): involved in, IEA; ISO
- Plekhg5 (pleckstrin homology and RhoGEF domain containing G5): involved in, ISO
- Rab26 (RAB26, member RAS oncogene family): involved in, ISO

Identifier: GO:0140251
Parent terms: is a regulation protein catabolic process at synapse
